# Ventral Inhibitory Neuron 1, spinal cord

Organism: Homo sapiens
Source: Human Reference Atlas ASCT+B tables
Organ: spinal cord
References: https://doi.org/10.1016/j.neuron.2023.01.007

Gene markers (2):
NFIX, PROX1

Located in: lumbar spinal cord ventral horn
